# calcium ion sensor activity

Organism: Bos taurus
Source: Gene Ontology annotations
Aspect: molecular function
Evidence codes: IBA biological aspect of ancestor; IEA electronic annotation; ISS sequence or structural similarity

Binding to and responding, e.g. by conformational change, to changes in the cellular level of calcium ions (Ca2+).

Genes annotated directly (6):
- MICU1 (mitochondrial calcium uptake 1): enables, ISS; IEA
- EFHD2 (EF-hand domain family member D2): enables, IEA
- EFHD1 (EF-hand domain family member D1): enables, ISS; IBA
- EFHB (EF-hand domain family member B): enables, IBA; IEA
- MICU3 (mitochondrial calcium uptake family member 3): enables, IEA
- EFCAB9 (EF-hand calcium binding domain 9): enables, IBA; IEA

Genes annotated directly: enables, IBA (7):
SYT17 SYT3 SYT8 SYT12 SYT1 SYT10 SYT15B

Identifier: GO:0061891
Parent terms: is a metal ion sensor activity
